Organism: Mus musculus
Source: miEAA, GO Annotations indirect mature

microRNAs (10):
mmu-miR-15a-5p, mmu-miR-19b-3p, mmu-miR-340-5p, mmu-miR-342-3p, mmu-miR-344d-3p, mmu-miR-344e-3p, mmu-miR-34b-5p, mmu-miR-377-3p, mmu-miR-410-3p, mmu-miR-466l-3p

microRNA set: negative regulation of testosterone secretion (GO:2000844)
